Organism: Homo sapiens
Source: Harmonizome dataset CCLE Cell Line Gene CNV Profiles
Set type: cell line
Association: gene-cell line associations by copy number variation of gene across cell lines
Measurement: copy number variation by microarray

High copy number (834):
PARVB, PDE8A, PARVG, ECI2, PRP4K, FAM217A, RPP40, FAM50B, TEX56P, PPP1R3G, MIR3691, NRN1, SSR1, SNRNP48, DSP, F13A1, LYRM4, BMP6, TXNDC5, HULC, SLC35B3, SCARNA27, EEF1E1, TMEM14B, MAK,
TMEM14C, SYCP2L, BLOC1S5, EEF1E1-BLOC1S5, PIP5K1P1, GCM2, LOC100506207, BLOC1S5-TXNDC5, MIR4645, PXDC1, FOXQ1, LINC01600, SERPINB1, WRNIP1, FOXF2, GMDS-DT, FOXC1, SERPINB9, SERPINB9P1, TUBB2B, SERPINB6, LINC01011, TUBB2A, LOC100507194, BPHL,
NQO2, HTATSF1P2, RIPK1, LOC285768, MIR4639, ATXN1, GMPR, MYLIP, IRF4, TERB2, DUOXA1, DUOXA2, DUOX1, PSMG4, ARF4, DENND6A, LY86-AS1, KCTD6, PDHB, ACOX2, PXK, RPP14, ABHD6, DNASE1L3, FAM107A,
FAM3D, CDYL, CFAP20DC, TFAP2A-AS1, TFAP2A, LINC00518, MIR5689, DTNBP1, GCNT2, ELOVL2, ELOVL2-AS1, SHF, MYLK4, PAK1IP1, EPHA3, JARID2, RREB1, HUS1B, TYRO3P, NRG4, FBXO22-AS1, FBXO22, CIMAP1C, MIR4313, DNM1P35, EIF3J-DT,
EIF3J, CTDSPL2, BLOC1S6, MIR147B, COXFA4L3, SLC30A4, HMGN2P46, ELL3, MFAP1, SERF2, HYPK, SERINC4, MIR1282, SERF2-C15ORF63, PDIA3, SQOR, CATSPER2P1, ISL2, HSP90AB4P, MINDY2, SLTM, TMEM266, THUMPD2, SLC22A23, GOLM2,
PATL2, B2M, SPG11, LY86, FLNB, C6orf52, SLMAP, EDN1, ERVFRD-1, TMEM170B, SMIM13, HIVEP1, NEDD9, GATM, AFG2B, SLC28A2, RIOK1, RNF182, CD83, MCUR1, NOL7, RANBP9, RBPMS2, MIR1272, PLEKHO2,
PIF1, IGDCC3, PDCD7, CLPX, KBTBD13, UBAP1L, SPG21, ANKDD1A, CILP, MTFMT, SLC51B, RASL12, FAM81A, ZNF280D, KDM1B, NHLRC1, TPMT, RBM24, LOC642423, ETFA, STMND1, PIN4P1, WDR76, DEK, AQP9,
ALDH1A2, GCNT3, GTF2A2, SNX33, CSPG4, RNF111, BNIP2, MIR2116, LDHAL6B, TMEM98, DUT, TSPAN3, CTXN2, SLC12A1, NDUFAF4P1, COPS2, MIR4716, SECISBP2L, TRIM69, ADAM10, FBN1, FAM8A1, CAP2, SPACA3, ADTRP,
SIRT5, MNS1, TEX9, C2CD4A, C2CD4B, MIR1275, PARP16, GMDS, GALK2, TRIP4, OAZ2, PCLAF, FOXB1, ZNF609, RFX7, CCNB2, IGDCC4, IDH3A, LOC91450, LOC645752, SH2D7, CIB2, MYO1E, LOC145783, MIR631,
NEIL1, MAN2C1, GOLGA6D, GOLGA6C, FRMD5, PRMT2IP, COMMD4, IMP3, LOC253044, LINGO1, GOLGA6A, HDGFL1, NBAT1, PRL, DST, DUOX2, MIR548A1, PHACTR1, MIR4511, LINC00597, RPS10-NUDT3, NUDT3, GRM4, HMGA1, SMIM29,
PSTPIP1, SLC24A5, MYEF2, TBC1D2B, LOC145837, EID1, CEP152, SHC4, MIR629, TLE3, LINC00593, RPLP1, KIF23, EWSAT1, NUP153, LIPC, MGC15885, MIR190A, LACTB, RPS27L, PPIB, SNX22, ID4, PAQR5, SNX1,
MBOAT1, VPS13C, PPCDC, SCAMP5, UBL7-DT, UBL7, RSL24D1, NEDD4, SEMA7A, CYP11A1, LOC729739, SNORD16, RPL4, SNORD18B, SNORD18A, SNORD18C, ACSBG1, LOC283731, ISLR2, ISLR, STRA6, HYKK, CHRNA5, IREB2, PSMA4,
USP3-AS1, FBXL22, CHRNB4, CHRNA3, SNUPN, POLR2M, PTPN9, SIN3A, RCN2, RAB11A, MIR628, PIERCE2, MYZAP, GCOM1, APH1B, CA12, DNAAF4, EDC3, CLK3, RAB8B, ARID3B, EXOC2, UBE2Q2, RNF144B, SNAPC5,
SCARNA14, DIS3L, TIPIN, MAP2K1, LINC00926, TCF12, CIAO2A, INTS14, SLC24A1, DENND4A, GLCE, ANP32A-IT1, MIR4312, CORO2B, REC114, TBC1D21, NPTN, CD276, INSYN1, PIGB, SPESP1, HCN4, CCPG1, LOXL1, LOXL1-AS1,
DNAAF4-CCPG1, STOML1, HEXA-AS1, NEO1, ST20-AS1, MTHFS, ST20-MTHFS, ST20, MINAR1, TLN2, TPM1, SCAMP2, MPI, FAM219B, COX5A, RPP25, DAPK2, CSNK1G1, ADPGK-AS1, MIR630, HIGD2B, TMEM202, CCDC33, ARIH1, CRABP1,
KIF13A, SKIC8, DNAJA4, DPP8, CTSH, MORF4L1, MIR184, TMED3, ADAMTS7, USP3, CYP1A1, LMAN1L, MIR4513, CPLX3, CSK, ULK3, CYP1A2, MIR4311, CELF6, SENP8, PKM, PARP6, GRAMD2A, CGNL1, PYGO1,
PRTG, HMG20A, CASC15, MEGF11, FEM1B, ITGA11, IQCH-AS1, C15orf61, IQCH, RASGRF1, RAB27A, ADPGK, BBS4, ANP32A, LINC00927, NR2E3, HEXA, BCL2A1, MIR4273, PTPRG-AS1, LARP6, THAP10, PEAK1, GOLGA6B, CAGE1,
ANKRD34C, SMAD6, AAGAB, LCTL, ZWILCH, SMAD3, LOC646938, DCAF13P3, AP4E1, MIR1266, BCL2L10, GNB5, ICE2, LINC00960, FRG2C, GLDN, HERC1, DTWD1, FGF7, FAM227B, CALML4, SKOR1, CLN6, IL16, FEZF2,
MYO9A, ZFAND6, FAH, TLNRD1, MESD, MIR4514, CFAP161, HDC, SLC27A2, CEP15, LINC00698, FAM86DP, LOC729911, TMC3, STARD5, ANXA2, MIR1324, ONECUT1, LYSMD2, LEO1, TMOD2, MYO5C, TMOD3, MAPK6, SCG3,
DMXL2, MIR4713, TIPE3, CYP19A1, HACD3, PIAS1, MAP2K5, ARNT2, GABPB1, MIR4712, GABPB1-IT1, GABPB1-AS1, ABHD17C, MIR549A, ARPP19, ATP8B4, ATOSA, USP8, SAXO2, MEX3B, MYO1D, CT62, LRRC49, MAGI1-AS1, MYO5A,
LRIG1, AGBL1-AS1, ASIC2, SPPL2A, TRPM7, USP50, MAGI1, ADAMTS9, GOLGA6L4, EFL1, GFPT2, WDR72, MIR4515, TM6SF1, LOC440300, GOLGA2P7, CPEB1, AP3B2, LOC338963, LOC283692, FSD2, SCARNA15, WHAMM, LOC283693, SNTN,
C3orf49, THOC7, PRICKLE2-AS3, CEMIP, LINC00052, EBLN2, GBE1, ATXN7, FARS2, PSMD6-AS2, PRICKLE2-AS2, PRICKLE2-AS1, LINC00994, SYNPR, SYNPR-AS1, LINC00870, UNC13C, ROBO1, MIR9-3HG, LINC00928, RHCG, MIR9-3, RAMAC, ADAMTS9-AS2, CNTN3,
CNOT6, C15orf40, MIR4272, BTBD1, KBTBD8, BNC1, ZNF717, HDGFL3, SLC25A26, PEX11A, PLIN1, WDR93, MESP2, MESP1, MIR5094, ARPIN, ANPEP, AP3S2, ARPIN-AP3S2, TICRR, HDDC3, FURIN, MAN2A2, FES, RCCD1,
UNC45A, SV2B, PRC1-AS1, PRC1, VPS33B, ZNF654, C3orf38, SHQ1, DEFB114, DEFB113, PSMD6, PRICKLE2, BLM, MIR1284, PROK2, GPR27, EIF4E3, BEND6, RLBP1, RAB23, BAG2, ABHD2, POLG, FANCI, DEFB133,
CRISP1, MRPS11, MRPL46, UACA, GOLGA6L5P, DEFB112, DEFB110, SH3GL3, SUCLG2, UBE2Q2P16, PNPLA3, PNPLA5, SAMM50, HTR1F, DET1, MIR1179, AEN, MIR7-2, MIR3529, EFCAB6-AS1, ISG20, MPPED1, PPP4R2, GXYLT2, MCAT,
BIK, MIR5688, MFGE8, HAPLN3, ACAN, RYBP, KIF7, EFCAB6, TTLL1, MIR33A, MIR548AP, TTLL12, FOXP1, NTRK3-AS1, KIAA1586, ZNF451, TSPO, PML, PHETA2, NAGA, SULT4A1, CGGBP1, PDZRN3, CRTC3, PRIM2,
CHADL, TAFA4, PACSIN2, NMB, WDR73, LINC00933, SCAND2P, ZSCAN2, CHMP2B, POU1F1, MIR4795, EFL1P1, ROBO2, NTRK3, IDH2, SMDT1, NDUFA6, NGRN, MIR1281, GABARAPL3, ATP5MGL, ARFGAP3, AGBL1, ALPK3, MIR3136,
TMF1, ZNF710, SLCO3A1, CIB1, GDPGP1, SEMA4B, TTLL13, UBE2Q2P1, WBP2NL, TAFA1, DNAJB7, L3MBTL2, SCUBE1, SLC28A1, SEPTIN3, CCDC134, RBX1, MIR1276, KLHL25, FRMD4B, SEC11A, RNU12, PHF5A, TOB2, CYB5R3,
ZNF592, NFAM1, ZNF774, UBA3, COL21A1, CADM2-AS2, A4GALT, EOGT, TNFRSF13C, SMIM45, SHISA8, EP300, CENPM, SEMA6D, HOMER2, RANGAP1, POLDIP3, C22orf46P, XPNPEP3, FAM174B, POLR3H, ACO2, PMM1, CSDC2, TEF,
LMOD3, ARL6IP5, OGFRP1, LINC00924, LETR1, TCF20, IQGAP1, C15orf32, ST8SIA2, LINC00930, SNU13, SREBF2, RGMA, PTPRG, VGLL3, DESI1, XRCC6, LOC100507217, CTAGE6, E2F3, MIR3175, ZC3H7B, CTAGE15, MEI1, LINC00923,
CDKAL1, CYP2D6, CYP2D7, NDUFA6-DT, CATSPER2, ASB9P1, LOC154761, TCAF2, CHD2, RRP7BP, RORA, ARRDC4, NKAIN2, HLA-DQB1, CADPS, CKMT1A, RIC3, LMO1, MIR1469, NR2F2, SPATA8, MITF, MCTP2, MIR4714, GMNN,
C6orf62, ADAMTSL3, FAM169BP, RBM33, SYNM, BMP5, LRRC28, TTC23, RIPOR2, LYSMD4, KAAG1, TDP2, MRS2, RPS16P5, PGPEP1L, DNM1P46, MIR5685, ELOVL5, MEF2A, IGF1R, KIAA0319, ACOT13, ALDH5A1, GPLD1, CILK1,
FBXO9, GSTA4, GSTA3, GSTA7P, AKAP13, CARMIL1, ENPP4, PLA2G7, TDRD6, SLC25A27, SPATA41, MIR198, GCM1, GSTA5, FSTL1, GSTA1, TUSC7, CMAHP, ANKRD66, RUNX2, ENPP5, TRMT10C, PCNP, CYP39A1, LNP1,
ADAMTS17, EFHC1, CERS3, PAQR8, LRRC58, TRAM2, LOC730101, TMEM14A

Low copy number (939):
AFG1L, C10orf120, FAXDC2, IGSF6, METTL9, EGOT, FOXO3, NUAK1, PAK1, COL22A1, ITPR1, LOXHD1, PABPC4L, SNX3, BAX, IQGAP2, DDR2, SSC5D, SBK3, SBK2, ZNF628, ZNF784, NAT14, SHISA7, ZNF865,
ISOC2, ZNF524, ZNF579, FIZ1, TMEM190, COX6B2, GARIN5B, IL11, KMT5C, BCL2, ATG10, SLC44A5, UBE2S, CCDC106, ZNF581, ZNF580, EPN1, RPL28, TMEM238, SLIT1, PCDHA11, SHANK2, SIPA1L3, NLRP4, MBD5,
MIR4750, TBC1D17, MRPS30, U2AF2, NLRP9, CCN4, NLRP13, PIP4K2A, AKT1S1, SMIM17, ZNF470, ZNF71, LCE1E, RIN3, MIR4268, MIR3132, TMEM198, CHPF, WNT6, WNT10A, CYP27A1, MIR3131, SLC23A3, PRKAG3, ASIC4,
DNPEP, MIR153-1, ZFAND2B, GMPPA, RETREG2, DNAJB2, ABCB6, FEV, CFAP65, STK16, CRYBA2, LOC100129175, ATG9A, LINC00608, GLB1L, TUBA4A, ANKZF1, PTPRN, TUBA4B, MIR375, CDK5R2, IHH, SPEG, DES, RESP18,
TTLL4, STK36, CNOT9, RNF25, SLC11A1, CTDSP1, VIL1, MIR26B, PLCD4, USP37, ZNF142, BCS1L, GALP, PCSK5, ZNF835, ZFP28, PCDHA10, SNTG2, LINC01194, NLRP5, NLRP8, STK11IP, INHA, SLC4A3, OBSL1,
NHEJ1, CXCR2, CXCR1, TMBIM1, CATIP, CDKN2A-AS1, FSTL5, FFAR3, ZSCAN5B, ZNF787, ZNF444, ZSCAN5A, HBEGF, IK, TMCO6, DND1, WDR55, NDUFA2, CD14, MIR3655, EIF4EBP3, SLC35A4, APBB3, SRA1, FARSB,
ZNF582-DT, ZNF583, ZNF471, ZNF667-AS1, PEG3, ZIM2, PEG3-AS1, MIMT1, SLC4A9, ADRB2, PCDHA1, PCDHA6, PCDHA7, PCDHA4, PCDHA5, PCDHA3, PCDHA2, PCDHA9, PCDHA8, CFLAR-AS1, LOC100507140, BZW1, CFLAR, HYCC2, PCDHB4,
TAF7, PCDHB2, SLC25A2, PCDHGB8P, PCDHB1, PCDHB5, PCDHB6, PCDHB14, PCDHB15, PCDHB18P, PCDHB19P, VTRNA1-1, VTRNA1-3, HDAC3, FCHSD1, LOC100505658, RELL2, ARAP3, PCDHB17P, HARS2, HARS1, ZMAT2, CNPPD1, GPBAR1, AAMP,
PNKD, CXCR2P1, RUFY4, SH3TC2, CD74, TCOF1, RPS14, KIF20A, CDC23, REEP2, WNT8A, FAM53C, ARSI, CAMK2A, ETF1, SNORD63, HSPA9, MYOZ3, RBM22, ZNF542P, AFAP1L1, MIR143, MIR145, IGIP, PURA,
IL17B, SNORA74A, SNHG4, MOGAT1, ZNF667, ANKHD1-EIF4EBP3, ANKHD1, C5orf46, ORC2, CASP10, SPINK6, SPINK7, SPINK14, AOX1, NDUFB3, CCDC140, PCDHB3, PCDHA12, PCDHA13, PCDHAC1, PCDHAC2, PCDHB16, VTRNA1-2, FBXO38, HTR4,
SNORD70, SNORD11B, SNORD11, NOP58, PCDHB7, PCDHB8, CARF, WDR12, SCGB3A2, ARPC2, RPL37A, IGFBP5, MFAP3, SAP30L, ECSCR, CDX1, HMGXB3, SLC26A2, TIGD6, PDE6A, HAND1, EGR1, GFRA3, CDC25C, MIR3141,
SYNPO, DCTN4, KDM3B, SMIM3, HCN1, GRPEL2, CSNK1A1, PCYOX1L, ARHGEF37, CYSTM1, PFDN1, TMEM132C, KCNE4, ZNF17, ZNF749, VN1R1, ZNF805, AURKC, ZNF460, PPIL3, NIF3L1, CLK1, KCTD18, SGO2, AOX2P,
SPATS2L, SPRY4, GNPDA1, RNF14, PCDH1, LOC729080, BRD8, PCDHB11, PCDHB12, PCDHB13, NME5, DIAPH1, NDFIP1, LOC200726, ADAM23, CRYGB, CRYGC, CRYGD, PLEKHM3, ICA1L, ACSL3, TNS1, IGFBP2, TNP1, FAM117B,
FAM114A2, EPHA4, SPATA24, PROB1, SLC23A1, MZB1, STING1, IDH1-AS1, IDH1, RPE, CRYGA, SLC6A7, CCNYL1, METTL21A, MIR4775, FZD5, FAM13B, POU4F3, MIR4754, A1BG-AS1, A1BG, ZNF497, PKD2L2, MYOT, ZNF837,
NPY6RP, NDST1, LSM11, THG1L, C5orf52, CLINT1, HNRNPA0, MIR5197, ZSCAN22, SPINK1, SLC25A21, SGPP2, ZNF548, TRAPPC2B, ZNF543, ZNF304, ZNF547, ZNF772, SPINK9, ZIM3, DUXA, ZNF264, IRGM, TMEM237, CASP8,
STRADB, TRAK2, PAX3, HAVCR1, HAVCR2, TIMD4, PCDH12, GARIN3, MED7, PCDHB9, PCDHB10, FZD7, SNORA41, EEF1B2, SNORD51, MIR3130-2, MIR3130-1, PPP1R2B, GLIDR, ZNF416, ZIK1, ZNF134, ZNF530, ZNF550, ZNF586,
ZNF549, FKBP1AP1, ZNF776, PECR, TMEM169, LINC01963, CD28, XRCC5, SUMO1, ZNF324B, ZNF446, SLC27A5, DNAJC18, MYL1, GPR151, TCERG1, LARS1, ZNF256, RBM27, RPS5, CREB1, CDKN2A, SOX30, JAKMIP2, LOC646862,
ZNF584, CARMN, MATR3, STK32A, ZNF300, GPX3, ZNF300P1, PPP2R2B-IT1, CXXC5, ZNF582, USP29, DELE1, ZNF8, NDUFS1, GCSHP3, CMKLR2, FN1, ATIC, LRRC4C, NRP2, MDH1B, FASTKD2, NIPAL4, FNDC9, SCG2,
NRG2, HMHB1, ZNF211, ZSCAN4, ZNF773, ZNF671, YIPF5, CTLA4, KCTD16, ICOS, ZNF324, KLHL3, SLC36A2, MIR874, MAP2, ACADL, ZNF274, KANSL1L, LOC100507443, ARHGAP26-AS1, CSF1R, PPARGC1B, C2orf80, ITPRID2, PAIP2,
PDGFRB, GM2A, CCDC69, JAKMIP2-AS1, CDK15, C5orf58, RNF145, LOC285629, UBLCP1, MIR378E, MRPL44, SERPINE2, TNIP1, GRXCR2, H3P6, CATSPERT, FLACC1, ITK, SPINK5, CCL20, ZNF544, PCDHGC3, PCDHGC4, PCDHGC5, INO80D,
CPO, ZDBF2, AP1S3, WDFY1, ATOX1, MIR5702, ZNF154, LANCL1, ZNF551, ZNF587, ZNF552, SLC19A3, CYP20A1, SMARCAL1, SLC36A1, PTH2R, PIKFYVE, PPP1R1C, RARS1, FBLL1, PANK3, MIR103B1, MIR103A1, MIR3142, PTTG1,
SLU7, ZBED8, C1QTNF2, MIR146A, ADRA1B, FABP6, ZSCAN1, LOC100128398, C19orf18, LOC100130451, MPP4, ALS2, LOC285626, MIR3912, CNOT8, LOC646736, SPDL1, LOC284294, GUSBP15, NLRP11, PRELID2, MIR2355, CYFIP2, LRRTM2, ZNF418,
SPARC, MFF, MIR5703, ZNF587B, TM4SF20, SLC19A4P, IL12B, ZBTB45, SPINK13, CCNJL, TTC1, PLAC8L1, MIR218-2, ZNF606, PLXDC2, VWC2L-IT1, DPYSL3, LINC01366, RFPL4A, FOXI1, NPM1, FGF18, NR3C1, G3BP1, GEMIN5,
ZNF419, FAM124B, CUL3, GABRA6, UBE2D2, ZNF814, ZNF417, UNC80, IRS1, DAW1, KIF4B, COL4A3, CPS1-IT1, CPS1, ABI2, DIRC3, RAPH1, GRIA1, ZNF329, SAP30L-AS1, ZNF135, PWWP2A, MRPL22, BARD1, NMUR2,
KCNMB1, VWC2L, ABLIM3, GABRB2, TLX3, ZSCAN18, MIR4439, FRMD4A, SH3RF2, SIL1, PCDHGA5, PCDHGB1, PCDHGB4, PCDHGB6, PCDHGA9, PCDHGB2, PCDHGA8, PCDHGA2, PCDHGA3, PCDHGA1, PCDHGA6, PCDHGA7, PCDHGA4, PCDHGA10, PCDHGB7,
PCDHGB5, PCDHGA12, PCDHGA11, PCDHGB3, ADAM19, LINC00607, TIFAB, DCANP1, AGFG1, SGCD, MIR4776-2, MIR4776-1, BMPR2, LOC285627, MACROH2A1, LINC02900, LOC151484, GPR55, LCP2, UTP15, ANKRA2, BTF3, CXCL14, SPHKAP, LARP1,
MIR585, FOXD1, TMEM174, MIR548F2, GCNT4, GTF2H2B, SMA4, SERF1A, SERF1B, ENC1, HEXB, ZCCHC9, SMAD5-AS1, LOC389332, VTRNA2-1, SMAD5, GABRP, SMN2, SMN1, IL9, SLC25A48, LECT2, PAX5, PITX1, SNORD82,
SNORA75, SNORD20, SPATA3, SPATA3-AS1, B3GNT7, PTMA, LINC00471, PSMD1, HTR2B, COPS7B, NPPC, MIR1471, PDE6D, C2orf72, ATP10B, ZFP62, TEX44, TMEM171, MIR4804, WWC1, NYAP2, CAMLG, SEC24A, KCNQ3, PMCHL2,
MIR4803, GABRA1, LOC151475, CAB39, NSA2, CARTPT, GFM2, BTNL9, GLRA1, RHBDD1, FAM151B, TGFBI, MTRNR2L2, DHFR, LOC100268168, RPL26L1, DUSP1, MIR4638, C5orf24, NKX2-5, LOC340074, LINC00907, LGSN, MREG, ZBED3,
SNORA47, AGGF1, CRHBP, S100Z, FBXW11, DDX46, TRIM28, DMGDH, MIR5003, BHMT, BHMT2, CATSPER3, MIR4634, MIR4461, TXNDC15, PCBD2, NUCLEOLIN, MIR4777, ARMC9, NEUROG1, RPS23, TNPO1, SAR1B, OTP, MAP1B,
GABRG2, PTCD2, MRPS27, ALPP, F2R, NCRUPAR, CPEB4, DOCK10, OR2V1, FAM169A, RANBP17, BOD1, CMYA5, TENT2, ANKRD34B, ITM2C, LOC644936, SPZ1, F2RL2, TRIM41, SNORA74B, ABCA12, JMY, CREBRF, XTBD1,
HMGCR, POLK, CHMP2A, POC5, MSX2, BNIP1, ECEL1, ATP6AP1L, MCCC2, SLC16A14, ACOT12, FCHO2, SLC36A3, GALNT10, FGF1, UBE2M, WDR41, KGD4, ECEL1P2, CDK7, CCDC125, NSG2, CENPH, TAF9, CCNB1,
C5orf47, EBF1, MSL3B, HJURP, ZBED3-AS1, NEU2, LOC285593, SCARNA18, MIR3977, TRPC7, OR2V2, ZFYVE16, MSH3, ERGIC1, TRIM7, THBS4, SH3PXD2B, STC2, FBXL21P, UBE2B, MIR3661, TCF7, SKP1, PTP4A1, SPP2,
TRIM52, NMUR1, NUP62, IL4I1, EIF4E2, CHRNG, MIR5001, CHRND, TIGD1, ALPI, SNORC, EFCAB9, EFHD1, UBTD2, IKZF2, SLC30A5, SLC8A1, NUMB, TBCA, RASGRF2, MARVELD2, RAD17, COL4A4, LOC100286922, SCARNA5,
SCARNA6, SAG, TMEM167A, PSEN1, ANXA6, SCAMP1, PXDNL, MTX3, JADE2, ATP6V0E1, ARHGAP26, CDKL3, RIOX1, CKMT2, BDP1, NEURL1B, KCNJ13, GIGYF2, FBXO36, SP100, SP140, MIR548F3, F2RL1, ARL4C, CTNNA1,
FLJ16171, UGT1A1, USP40, ATG16L1, DNAJB3P, HOMER1, DCAF4, APOBEC3B, MARCHF4, C5orf15, CKMT2-AS1, PPP2CA, ZNF366, CD180, MZF1, COL6A5, RBM25, PDLIM4, MIR3936, SLC22A4, HSPA4, ZCCHC10, P4HA2, SOWAHA, UQCRQ,
LEAP2, GDF9, SHROOM1, IL3, DGKD, ANKRD31, CSF2, ZFYVE1, MIR4460, LHFPL2, VDAC1, PHF3, COPS8, XRCC4, LOC100131691, SP110, MIR3936HG, MIR1289-2, IL4, SEPTIN8, CCNI2, IL13, AFF4, NGEF, HAPLN1,
CRSP8P, MIR4633, ISOC1, DYTN, TRIP12, PAPLN, MIR548A2, INSYN2B, NLN, LRR1, RPS29, RPL36AL, MGAT2, DNAAF2

Gene set: COLO741
disease: carcinoma, colon (Cell Line Ontology, CLO_0002558)
